# superpathway of glycosphingolipids biosynthesis

Organism: Homo sapiens
Source: Biocyc, Enrichment Map gene sets

Genes (26):
B3GNT2, GBGT1, FUT1, ST6GAL1, ST3GAL6, ST3GAL4, ST8SIA1, B3GNT5, B4GALT6, B4GALT4, B3GALT5, B4GALT1, B4GALT3, ST8SIA2, UGCG, B3GALNT1, B3GALT4, B4GALT2, ST3GAL3, B4GALNT1, ST3GAL2, FUT2, ST8SIA3, ST3GAL5, B3GALT1,
A4GALT

Identifier: PWY-7835
